microRNA set: NONHSAG026281
Species: Homo sapiens
Database: miEAA, NPInter precursor

microRNAs (1):
- hsa-mir-107
